microRNA set: GO0051920 peroxiredoxin activity
Species: Homo sapiens
Database: miEAA, miRWalk GO mature

microRNAs (13):
hsa-miR-92a-3p hsa-miR-320a-3p hsa-miR-375-3p hsa-miR-193b-3p hsa-miR-383-5p hsa-miR-181a-5p hsa-miR-632 hsa-miR-92b-3p hsa-miR-744-5p hsa-miR-15a-5p hsa-miR-15b-5p hsa-miR-222-3p hsa-miR-26b-5p
